# H3K4me3_H1 BMP4 Derived Trophoblast Cultured Cells

Organism: Homo sapiens
Source: Harmonizome dataset Roadmap Epigenomics Histone Modification Site Profiles
Set type: histone modification site profile
Association: gene-histone modification site profile associations by modification of histone near gene in cell or tissue
Measurement: histone DNA-binding by ChIP-seq

Genes (2160):
AADACL3, AADACL4, AADAT, AAGAB, AAK1, AAMDC, AARD, AARS2, AARSD1, AASDH, AASDHPPT, ABAT, ABCA17P, ABCA2, ABCA3, ABCA5, ABCA7, ABCB10, ABCB4, ABCB6, ABCB7, ABCC10, ABCC12, ABCC13, ABCC4,
ABCC5, ABCC8, ABCD1, ABCD3, ABCD4, ABCE1, ABCG2, ABHD10, ABHD11, ABHD12B, ABHD13, ABHD14A, ABHD14A-ACY1, ABHD14B, ABHD17B, ABHD18, ABHD2, ABHD5, ABHD6, ABI2, ABITRAM, ABRACL, ABRAXAS1, ACAA2, ACACA,
ACAD10, ACAD11, ACAD8, ACAD9, ACADM, ACADS, ACADSB, ACAP2, ACAP3, ACAT1, ACBD3, ACBD6, ACD, ACER2, ACER3, ACIN1, ACLY, ACO1, ACO2, ACOT12, ACOT13, ACOT4, ACOT8, ACOX1, ACP1,
ACP2, ACR, ACSL1, ACSL4, ACSL6, ACSS3, ACTA2, ACTG1, ACTN2, ACTR10, ACTR2, ACTR3, ACTR3B, ACTR5, ACVR1, ACVR1C, ACVR2A, ACVRL1, ACYP1, ADAM11, ADAM15, ADAM17, ADAM23, ADAM3A, ADAMTS12,
ADAMTS16, ADAMTS18, ADAMTS20, ADAMTS3, ADAMTS4, ADAMTS6, ADAMTS7, ADAMTSL4, ADAR, ADAT1, ADAT2, ADAT3, ADCK1, ADCY4, ADCY5, ADD1, ADGB, ADGRA3, ADGRG6, ADGRL1, ADGRL4, ADGRV1, ADH5, ADI1, ADIPOR2,
ADIRF, ADK, ADM, ADNP, ADORA2A, ADORA2B, ADPGK, ADPRH, ADPRM, ADRA1B, ADRA2C, ADRB1, ADRB2, ADSL, AFF2, AFG3L1P, AFG3L2, AFTPH, AGAP1, AGAP11, AGBL2, AGBL3, AGBL4, AGFG1, AGFG2,
AGGF1, AGK, AGL, AGMAT, AGO1, AGO2, AGO3, AGO4, AGPAT1, AGPAT3, AGPAT4, AGPAT5, AGPS, AGTPBP1, AHCTF1, AHCYL2, AHI1, AHSA1, AHSA2P, AIDA, AIF1L, AIFM1, AIG1, AIMP2, AIP,
AK2, AK5, AK7, AK9, AKAP10, AKAP11, AKAP13, AKAP5, AKAP7, AKAP9, AKIP1, AKR7A2, AKT2, ALDH1A2, ALDH1B1, ALDH1L1, ALDH1L2, ALDH3A2, ALDH4A1, ALDH5A1, ALDH6A1, ALG10B, ALG14, ALG2, ALG6,
ALG8, ALKAL1, ALKBH1, ALKBH3, ALKBH4, ALKBH8, ALOX12, ALOX15, ALOX15P1, ALOX5, ALPL, ALS2, ALX1, ALYREF, AMACR, AMDHD1, AMER1, AMER2, AMER3, AMIGO2, AMMECR1L, AMN, AMN1, AMOT, AMPH,
AMZ2, AMZ2P1, ANAPC1, ANAPC10, ANAPC13, ANAPC15, ANAPC16, ANAPC2, ANAPC4, ANAPC7, ANGEL2, ANGPTL2, ANK3, ANKDD1A, ANKEF1, ANKH, ANKHD1, ANKHD1-EIF4EBP3, ANKIB1, ANKMY1, ANKMY2, ANKRA2, ANKRD11, ANKRD12, ANKRD13C,
ANKRD17, ANKRD18DP, ANKRD26, ANKRD27, ANKRD28, ANKRD29, ANKRD31, ANKRD34A, ANKRD35, ANKRD36, ANKRD36B, ANKRD37, ANKRD40, ANKRD44, ANKRD45, ANKRD49, ANKRD50, ANKRD53, ANKRD63, ANKS1A, ANKS1B, ANKS3, ANKS6, ANKZF1, ANLN,
ANO10, ANO5, ANO7, ANPEP, ANTXR1, ANXA4, AOPEP, AOX1, AP1AR, AP1B1P1, AP1G1, AP1M1, AP1M2, AP1S2, AP1S3, AP2A2, AP3B1, AP3B2, AP3M1, AP3M2, AP3S1, AP3S2, AP4B1, AP4E1, AP5M1,
AP5S1, AP5Z1, APBA1, APBB1IP, APCDD1, APCDD1L, APEX1, APEX2, APH1B, APIP, APLF, APLP2, APMAP, APOB, APOBEC3B, APOC4, APOC4-APOC2, APOE, APOL4, APOO, APOOL, APPBP2, APPL1, APRT, APTX,
AQP1, AQP11, AQP3, AQP7, ARAP1, ARAP2, ARB2A, ARC, AREL1, ARFGAP2, ARFGEF1, ARFGEF2, ARFGEF3, ARFIP1, ARFIP2, ARFRP1, ARG2, ARHGAP11A, ARHGAP12, ARHGAP17, ARHGAP18, ARHGAP21, ARHGAP22, ARHGAP24, ARHGAP26,
ARHGAP31, ARHGAP35, ARHGAP4, ARHGAP40, ARHGAP42, ARHGAP5, ARHGAP6, ARHGDIG, ARHGEF12, ARHGEF18, ARHGEF2, ARHGEF28, ARHGEF3, ARHGEF37, ARHGEF40, ARHGEF7, ARID3B, ARID4A, ARID4B, ARID5A, ARIH2, ARIH2OS, ARK2N, ARL1, ARL14EP,
ARL15, ARL16, ARL2BP, ARL3, ARL4A, ARL4C, ARL6, ARL6IP6, ARMC10, ARMC3, ARMC5, ARMC6, ARMC7, ARMC9, ARMCX5-GPRASP2, ARMH4, ARNT, ARNT2, ARPC1A, ARPC1B, ARPC2, ARPC3, ARPC4, ARPC4-TTLL3, ARPC5,
ARPIN, ARPIN-AP3S2, ARPP19, ARRB1, ARRB2, ARRDC1, ARRDC4, ARSA, ARSI, ARSK, ART3, ART5, ASAH2B, ASAP1, ASAP3, ASB13, ASB16-AS1, ASB3, ASB7, ASB8, ASCC2, ASCC3, ASF1A, ASH1L, ASH2L,
ASIC2, ASIP, ASL, ASMT, ASPH, ASPHD2, ASPM, ASPSCR1, ASRGL1, ASS1, ASTE1, ASXL2, ASXL3, ATAD1, ATAD2, ATAD2B, ATAD3A, ATE1, ATF1, ATF2, ATF4, ATF6, ATF7, ATF7IP, ATF7IP2,
ATG10, ATG12, ATG14, ATG16L1, ATG2A, ATG2B, ATG3, ATG4A, ATG4C, ATG5, ATG7, ATG9A, ATL2, ATM, ATOH1, ATOH8, ATOSB, ATOX1, ATP10D, ATP11A, ATP11B, ATP12A, ATP13A2, ATP1A3, ATP1B3,
ATP2A2, ATP5F1B, ATP5F1C, ATP5MC1, ATP5MC2, ATP5MC3, ATP5ME, ATP5MG, ATP5MJ, ATP5PD, ATP5PF, ATP5PO, ATP6AP1, ATP6AP2, ATP6V0A1, ATP6V1C1, ATP6V1C2, ATP6V1D, ATP6V1G2, ATP6V1H, ATP7A, ATP8A1, ATP8B1, ATP8B3, ATP9A,
ATP9B, ATPAF1, ATPSCKMT, ATR, ATRNL1, ATXN10, ATXN1L, ATXN3, ATXN7L1, AUH, AURKA, AURKB, AURKC, AUTS2, AVPI1, AVPR1B, AXDND1, AZI2, B3GALNT2, B3GALT5-AS1, B3GAT1, B3GAT2, B3GLCT, B3GNT2, B3GNT3,
B4GALNT1, B9D2, BAALC, BABAM2, BACH2, BAG1, BAG4, BANF1, BANK1, BAP1, BARD1, BARX1, BASP1, BATF3, BAZ1B, BBIP1, BBLN, BBOF1, BBS1, BBS10, BBS12, BBS2, BBS4, BBS5, BBS9,
BCAP29, BCAP31, BCAS2, BCAS3, BCAS4, BCDIN3D, BCKDHA, BCKDHB, BCL2, BCL2L11, BCLAF1, BCS1L, BDNF-AS, BDP1, BEND5, BEND6, BET1, BEX1, BEX2, BICC1, BICD1, BICD2, BIN2, BIRC2, BIRC3,
BIRC5, BLM, BLOC1S3, BLOC1S5, BLOC1S5-TXNDC5, BLOC1S6, BLVRA, BLZF1, BMAL1, BMAL2, BMERB1, BMP2K, BMP3, BMP6, BMP8B, BMPER, BMPR2, BNC1, BNC2, BNIP2, BNIP3, BNIP3L, BOD1L1, BORA, BORCS7,
BORCS7-ASMT, BPGM, BPNT1, BPTF, BRAF, BRAP, BRCA1, BRCA2, BRCC3, BRD3, BRD8, BRD9, BRIP1, BRIX1, BRK1, BROX, BRPF1, BRPF3, BRSK1, BRWD1, BSCL2, BSDC1, BSG, BSN, BSN-DT,
BTAF1, BTBD10, BTBD7, BTBD8, BTC, BTD, BTF3, BTG2, BTG3, BTG4, BTN2A1, BTN3A2, BTRC, BUB1, BUB1B, BUB3, BUD13, BUD31, BYSL, BZW2, C10orf53, C10orf88, C10orf95, C11orf24, C11ORF48,
C11orf58, C11orf65, C11orf68, C11orf71, C11orf91, C12orf42, C12orf60, C14orf119, C14orf39, C14orf93, C15orf40, C15orf61, C15orf62, C16orf46, C16orf86, C16orf95, C17orf100, C17orf107, C17orf58, C17orf75, C18ORF21, C19orf44, C1D, C1GALT1, C1GALT1C1,
C1orf115, C1orf122, C1orf174, C1orf21, C1orf210, C1orf220, C1orf74, C1orf94, C1QTNF1, C1QTNF2, C1QTNF4, C21orf58, C21orf91, C22orf23, C2CD3, C2orf15, C2orf42, C2orf69, C3orf38, C3orf52, C3orf80, C4orf36, C4orf46, C5orf15, C5orf22,
C5orf34, C5orf52, C6orf120, C6orf52, C6orf89, C7orf25, C8orf33, C8orf48, C8orf76, C9orf43, C9orf50, C9orf85, CA11, CA13, CA2, CA3, CA5B, CA7, CA8, CAAP1, CAB39L, CABCOCO1, CABP4, CABP5, CABYR,
CACFD1, CACHD1, CACNA1A, CACNA2D1, CACNA2D4, CACNB2, CACNB4, CACTIN-AS1, CADM2, CADM3, CADM4, CADPS2, CAGE1, CALCA, CALCB, CALCOCO2, CALHM1, CALU, CAMK1D, CAMK2N2, CAMK4, CAMKK1, CAMKMT, CAMLG, CAMP,
CAMSAP1, CAMSAP2, CAMTA1, CAMTA2, CAND1, CAND2, CANT1, CANX, CAP1, CAPG, CAPN10, CAPRIN2, CAPS2, CAPZB, CARD8, CARF, CARINH, CARM1, CARS2, CARTPT, CASC2, CASC3, CASD1, CASKIN1, CASKIN2,
CASP8AP2, CASP9, CAT, CATSPER2P1, CATSPERG, CBFA2T2, CBFA2T3, CBL, CBLB, CBLL1, CBLN1, CBR3, CBR4, CBX1, CBX2, CBX5, CBX8, CBY1, CC2D1A, CCAR1, CCBE1, CCDC102B, CCDC117, CCDC121, CCDC122,
CCDC124, CCDC126, CCDC127, CCDC13, CCDC134, CCDC138, CCDC14, CCDC144NL, CCDC15, CCDC150, CCDC152, CCDC159, CCDC160, CCDC163, CCDC169, CCDC169-SOHLH2, CCDC170, CCDC171, CCDC174, CCDC175, CCDC178, CCDC180, CCDC181, CCDC28A, CCDC34,
CCDC39, CCDC43, CCDC57, CCDC59, CCDC63, CCDC66, CCDC68, CCDC7, CCDC71, CCDC73, CCDC77, CCDC8, CCDC81, CCDC82, CCDC83, CCDC88C, CCDC90B, CCDC93, CCKBR, CCL27, CCNA1, CCNB1, CCNB2, CCNC, CCNDBP1,
CCNJL, CCNK, CCNO, CCNQ, CCNT1, CCNT2, CCNYL1, CCPG1, CCSER2, CCT3, CCT4, CCT5, CCT6A2P, CCT6A3P, CCT6B, CCT7, CCT8, CCZ1B, CD109, CD164, CD200, CD24, CD274, CD300A, CD300LF,
CD302, CD3D, CD40, CD47, CD5, CD52, CD55, CD58, CD59, CD72, CD82, CD8A, CD99L2, CDA, CDADC1, CDC123, CDC14A, CDC20B, CDC23, CDC25A, CDC26, CDC27, CDC37, CDC37L1, CDC42BPA,
CDC42BPB, CDC42EP5, CDC42SE1, CDC42SE2, CDC5L, CDC7, CDC73, CDCA5, CDCA7, CDCA7L, CDCP1, CDH11, CDH22, CDH23, CDH6, CDHR1, CDHR2, CDIN1, CDK1, CDK10, CDK11A, CDK11B, CDK13, CDK16, CDK19,
CDK2, CDK20, CDK3, CDK5R2, CDK5RAP3, CDK7, CDK8, CDKL2, CDKL3, CDKL5, CDKN1A, CDKN1B, CDKN2AIP, CDKN2B, CDKN2B-AS1, CDKN2D, CDKN3, CDPF1, CDR2, CDRT15P3, CDS1, CDX2, CDYL2, CEBPA, CEBPG,
CEBPZ, CELA1, CELF6, CENATAC, CENPC, CENPE, CENPH, CENPK, CENPL, CENPN, CENPO, CENPP, CENPQ, CENPS, CENPS-CORT, CENPW, CEP104, CEP112, CEP120, CEP126, CEP135, CEP152, CEP162, CEP164, CEP170,
CEP19, CEP192, CEP250, CEP290, CEP295, CEP350, CEP41, CEP44, CEP55, CEP57, CEP57L1, CEP68, CEP70, CEP76, CEP78, CEP83, CEP89, CEPT1, CERK, CERKL, CERS1, CERS5, CERS6, CETN3, CFAP100,
CFAP119, CFAP144, CFAP20, CFAP20DC, CFAP210, CFAP221, CFAP263, CFAP298, CFAP299, CFAP300, CFAP36, CFAP410, CFAP418, CFAP43, CFAP44, CFAP45, CFAP47, CFAP57, CFAP61, CFAP68, CFAP69, CFAP74, CFAP90, CFAP95, CFDP1,
CFL1P1, CFL2, CFLAR, CFTR, CGGBP1, CGNL1, CGRRF1, CH25H, CHAC1, CHAC2, CHAMP1, CHAT, CHCHD2, CHCHD4, CHCHD5, CHCHD6, CHD2, CHD8, CHD9, CHERP, CHFR, CHGB, CHIC1, CHIC2, CHKB,
CHKB-CPT1B, CHM, CHMP1A, CHMP1B, CHMP2B, CHMP3, CHMP4C, CHN1, CHN2, CHP2, CHPF, CHPT1, CHRAC1, CHRDL1, CHRNA5, CHRNA7, CHRNB4, CHST15, CHST6, CHSY3, CHTF18, CHTF8, CHUK, CHURC1, CHURC1-FNTB,
CIAO1, CIAO2B, CIAPIN1, CIB1, CIB3, CIBAR1, CIDEA, CIDECP1, CIMIP2B, CIMIP6, CIPC, CIRSR, CISD2, CISD3, CIT, CITED2, CITED4, CKAP2, CKAP4, CKAP5, CKLF, CKLF-CMTM1, CKM, CKMT2, CKS2,
CLASP1, CLASP2, CLC, CLCC1, CLCN3, CLCN7, CLDN1, CLDN15, CLDN18, CLDN23, CLDN3, CLDND1, CLEC17A, CLIP1, CLIP3, CLIP4, CLK4, CLMB, CLMN, CLMP, CLN5, CLNS1A, CLOCK, CLP1, CLPB,
CLPSL2, CLPX, CLSPN, CLSTN2, CLSTN3, CLTB, CLTC, CLTCL1, CLU, CLVS1, CLVS2, CLXN, CLYBL, CMAS, CMBL, CMC1, CMC2, CMC4, CMPK1, CMPK2, CMSS1, CMTM4, CMTM8, CMTR2, CMYA5,
CNEP1R1, CNIH1, CNIH2, CNKSR2, CNKSR3, CNN1, CNNM2, CNNM3, CNOT1, CNOT10, CNOT11, CNOT4, CNOT6L, CNOT7, CNOT8, CNPY4, CNST, CNTLN, CNTN1, CNTN4, CNTN5, CNTNAP2, CNTNAP5, CNTROB, COA1,
COA3, COA4, COA5, COA6, COBL, COBLL1, COCH, COG1, COG2, COG3, COG7, COG8, COL11A1, COL12A1, COL14A1, COL15A1, COL1A2, COL21A1, COL25A1, COL26A1, COL4A3, COL4A4, COL4A6, COL5A3, COL8A1,
COLEC12, COLGALT1, COMMD1, COMMD10, COMMD2, COMMD3, COMMD3-BMI1, COMMD6, COMMD8, COMMD9, COMT, COPB1, COPB2, COPE, COPG1, COPG2, COPRS, COPS2, COPS3, COPS4, COPS7A, COPS8, COPZ1, COQ10B, COQ3,
COQ4, COQ5, COQ6, COQ8A, COQ9, CORO1C, COTL1, COX10, COX11, COX16, COX17, COX18, COX20, COX5A, COX5B, COX6C, COX7A2, COX7A2L, COX7C, COX8C, COXFA4L3, CPAP, CPEB3, CPEB4, CPED1,
CPLANE1, CPLX2, CPNE8, CPOX, CPPED1, CPQ, CPSF2, CPSF3, CPSF7, CPVL, CRACR2A, CRADD, CRCP, CREB1, CREB3L1, CREB3L4, CREBL2, CREG2, CRELD1, CRHR2, CRIM1, CRISPLD1, CRK, CRKL, CRLS1,
CROCCP2, CROT, CRTAC1, CRTC1, CRTC2, CRTC3, CRX, CRY1, CRY2, CRYBB2P1, CRYBG2, CRYL1, CRYZ, CS, CSAD, CSF2, CSF3, CSGALNACT2, CSNK1G1, CSNK2A1, CSNK2A2, CSPG4, CSRP2, CST9, CST9L,
CSTF2, CSTPP1, CT62, CTBS, CTC1, CTCF, CTDP1, CTDSPL, CTDSPL2, CTH, CTHRC1, CTNNA1, CTNNA2, CTNNBIP1, CTNNBL1, CTNND2, CTR9, CTSA, CTSC, CTSH, CTSL, CTSO, CTTN, CTTNBP2NL, CTU1,
CTU2, CTXN1, CTXN2, CUL1, CUL3, CUTC, CWC15, CWC22, CWC25, CWC27, CWF19L1, CWF19L2, CXADR, CXCL1, CXCL2, CXCL3, CXCL5, CXCL6, CXXC4, CYB561A3, CYB5A, CYB5B, CYB5R1, CYB5R2, CYB5R3,
CYB5R5, CYBA, CYCS, CYFIP1, CYGB, CYLD, CYP1B1, CYP24A1, CYP2J2, CYP2R1, CYP2S1, CYP2U1, CYP39A1, CYP4V2, CYP51A1, CYP7B1, CYRIB, CYTH3, CYTH4, CYYR1, CZIB, DACH2, DAGLA, DAGLB, DALRD3,
DANCR, DAP, DAP3, DAPK1, DAPK2, DARS1, DARS2, DAW1, DBF4, DBF4B, DBNL, DBP, DBX2, DCAF10, DCAF11, DCAF12, DCAF12L1, DCAF12L2, DCAF16, DCAF17, DCAF4, DCAF6, DCAF7, DCAF8, DCAKD,
DCBLD1, DCBLD2, DCDC1, DCHS2, DCK, DCLRE1C, DCP1A, DCP1B, DCP2, DCPH1, DCTD, DCTN3, DCTN4, DCTN5, DCTN6, DCUN1D1, DCUN1D2, DCUN1D5, DDA1, DDB1, DDHD2, DDI2, DDIT4L, DDN, DDO,
DDX11, DDX12P, DDX18, DDX21, DDX24, DDX31, DDX39A, DDX4, DDX42, DDX46, DDX47, DDX49, DDX5, DDX50, DDX52, DDX55, DDX59, DDX6, DDX60, DDX60L, DECR1, DEDD, DEF6, DEF8, DEFB123,
DEFB124, DEGS1, DEK, DEMA1, DENND1B, DENND2C, DENND3, DENND4A, DENND5A, DENND5B, DEPDC1B, DEPDC4, DEPDC7, DEPTOR, DERA, DERL1, DERL2, DESI1, DET1, DEUP1, DEXI, DFFB, DGCR5, DGCR6, DGCR6L,
DGKD, DGKE, DGKI, DGUOK, DHCR7, DHDDS, DHDH, DHFR2, DHODH, DHRS1, DHRS12, DHRS4, DHRS4L1, DHRS7, DHRSX, DHX15, DHX29, DHX30, DHX34, DHX35, DHX36, DHX38, DHX40, DHX57, DIAPH3,
DICER1, DICER1-AS1, DIMT1, DIO3OS, DIP2A, DIP2B, DIP2C, DIPK1A, DIRAS1, DIRAS2, DIRC3, DIS3L2, DISC1, DISP1, DISP2, DIXDC1, DKFZp434L192, DKK1, DKK2, DLD, DLEU7, DLG5, DLGAP1, DLGAP5, DLST,
DLX4, DMAC2L, DMAP1, DMC1, DMRT1, DMRTA2, DMRTC2, DMXL1, DMXL2, DNA2, DNAAF1, DNAAF4-CCPG1, DNAH10, DNAH11, DNAH14, DNAH3, DNAH6, DNAH7, DNAI7, DNAJA1, DNAJA3, DNAJA4, DNAJB13, DNAJB14, DNAJB9,
DNAJC10, DNAJC13, DNAJC14, DNAJC15, DNAJC17, DNAJC18, DNAJC19, DNAJC21, DNAJC24, DNAJC25, DNAJC25-GNG10, DNAJC27, DNAJC27-AS1, DNAJC28, DNAJC3, DNAJC30, DNAJC5, DNAL1, DNAL4, DNASE1L1, DND1, DNER, DNM1L, DNM1P46, DNM3,
DNM3OS, DNMBP, DNMT1, DNMT3B, DNPEP, DNPH1, DNTTIP1, DOCK11, DOCK2, DOCK3, DOCK4, DOCK5, DOCK7, DOCK8, DOK1, DOK5, DOK6, DONSON, DOT1L, DPH1, DPH3, DPH5, DPH6, DPM1, DPM3,
DPP4, DPP6, DPP8, DPP9, DPY19L2, DPY19L2P2, DPY19L2P4, DPY19L3, DPY19L4, DPY30, DPYD, DPYS, DPYSL2, DPYSL3, DPYSL4, DPYSL5, DR1, DRAM1, DRAM2, DRAXIN, DRC1, DRC2, DRC8, DRD1, DRD2,
DRD5, DRG2, DROSHA, DSC3, DSCC1, DSEL, DSG2, DSN1, DSTN, DSTYK, DTD1, DTD2, DTL, DTNB, DTNBP1, DTWD1, DTWD2, DTX2, DTX3, DTX3L, DTYMK, DUS1L, DUS4L, DUSP10, DUSP12,
DUSP14, DUSP18, DUSP23, DUSP3, DUSP5, DUSP6, DUSP8, DUSP9, DYDC1, DYDC2, DYM, DYNC1I1, DYNC1LI1, DYNC2H1, DYNLRB1, DYNLRB2, DYNLT3, DYRK3, DZANK1, DZIP3, E2F2, E2F5, E2F6, E2F7, EAF1,
EAF2, EAPP, EARS2, EBAG9, EBI3, EBP, EBPL, ECD, ECE1, ECE2, ECEL1P2, ECHDC1, ECHDC3, ECI1, ECI2, ECRG4, ECT2L, EDC3, EDEM3, EDN1, EDNRB, EDRF1, EEA1, EEF1A1, EEF1B2,
EEF1DP3, EEF1G, EEF2KMT, EEFSEC, EEIG1, EEIG2, EFCAB10, EFCAB12, EFCAB13, EFCAB14, EFCAB6, EFCAB7, EFCC1, EFHC1, EFHC2, EFHD1, EFL1, EFNA1, EFNB3, EFR3A, EFS, EGFEM1P, EGFLAM, EGFR, EGR3,
EGR4, EHD4, EHHADH, EHMT1, EI24, EID1, EID3, EIF1AX, EIF1AY, EIF1B, EIF2AK2, EIF2AK3, EIF2AK4, EIF2B1, EIF2B2, EIF2B3, EIF2B5, EIF2D, EIF2S2, EIF2S3, EIF3A, EIF3B, EIF3D, EIF3E, EIF3F,
EIF3G, EIF3H, EIF3I, EIF3J, EIF3K, EIF3M, EIF4A1, EIF4A3, EIF4B, EIF4E1B, EIF4ENIF1, EIF4G3, EIF4H, EIF5A2, EIF6, ELAVL1, ELAVL2, ELF5, ELK3, ELMO2, ELMOD2, ELMOD3, ELOF1, ELOVL2, ELOVL4,
ELOVL7, ELP3, ELP4, EMB, EMC1, EMC2, EMC3, EMC4, EMC7, EMC8, EME1, EMG1, EMILIN2, EMILIN3, EML1, EML4, EML5, EML6, EMSY, EMX1, EN1, ENAH, ENDOD1, ENHO, ENO2,
ENO4, ENOSF1, ENOX1, ENOX2, ENPEP, ENPP1, ENPP4, ENPP5, ENSA, ENTHD1, ENTPD3, ENTPD3-AS1, ENTPD4, ENTPD5, ENTPD6, ENTPD7, ENTPD8, ENTREP2, ENTREP3, ENY2, EOGT, EOMES, EP300, EPB41L2, EPB41L4A,
EPB41L5, EPC1, EPC2, EPCIP-AS1, EPG5, EPHA3, EPHA4, EPHA5, EPHA6, EPHB2, EPHX2, EPHX4, EPM2AIP1, EPN1, EPRS1, EPS15L1, EPSTI1, ERAL1, ERAP1, ERBIN, ERC1, ERC2, ERCC2, ERCC3, ERCC5,
ERCC6, ERCC6L, ERCC6L2, ERCC8, EREG, ERG28, ERGIC1, ERH, ERI1, ERICH1, ERICH4, ERICH5, ERICH6, ERICH6B, ERLEC1, ERLIN1, ERMARD, ERO1A, ERO1B, ERP44, ERRFI1, ERV3-1, ERVFRD-1, ESAM, ESD,
ESF1, ESM1, ESR2, ESRP1, ESRP2, ESRRA, ESRRG, ESX1, ETF1, ETFA, ETFB, ETFDH, ETNPPL, ETV4, ETV5, ETV6, ETV7, EVA1C, EXO1, EXO5, EXOC1, EXOC3-AS1, EXOC4, EXOC5, EXOC6B,
EXOC8, EXOG, EXOSC1, EXOSC10, EXOSC3, EXOSC5, EXOSC6, EXOSC7, EXOSC9, EXTL1, EXTL3, EYA4, EZH1, EZH2, F2R, F2RL1, F3, FAAH, FAAH2, FAAP100, FABP3, FABP5, FADS2, FADS6, FAF1,
FAF2, FAH, FAHD2A, FAIM, FAM110B, FAM110C, FAM111A, FAM111B, FAM114A1, FAM114A2, FAM117A, FAM117B, FAM120A2P, FAM120B, FAM120C, FAM124A, FAM131B, FAM131C, FAM135B, FAM13B, FAM13C, FAM149A, FAM149B1, FAM151B, FAM156A,
FAM161A, FAM161B, FAM168A, FAM168B, FAM171B, FAM174A, FAM174B, FAM174C, FAM184B, FAM201A, FAM204A, FAM20B, FAM216A, FAM217B, FAM220A, FAM222B, FAM227B, FAM229B, FAM241A, FAM241B, FAM24B, FAM24B-CUZD1, FAM27C, FAM32A, FAM3A,
FAM3C, FAM47E-STBD1, FAM50B, FAM76A, FAM78A, FAM78B, FAM81A, FAM86B1, FAM86B2, FAM86C1P, FAM86C2P, FAM86DP, FAM86EP, FAM89A, FAM91A1, FAN1, FANCA, FANCD2, FANCE, FANCI, FANCL, FANK1, FAR1, FARP2, FARS2,
FARSB, FASN, FASTKD2, FASTKD3, FASTKD5, FAXC, FBF1, FBLIM1, FBLN1, FBLN2, FERRY3, FHIP1A, FHIP1B, FHIP2B, FIRRM, FMC1, FSAF1, FYB2, GASK1A, GOLM2, GON7, GPAT3, GPAT4, GRK3, HAPSTR1,
HDHD5-AS1, HDIP1, HOATZ, HPF1, HROB, HYCC2, IFT38, IFTAP, IL40, ILRUN, INAVA, INKA2, INTS11, INTS13, INTS15, IRX2-DT, JHY, KICS2, KNL1, KYAT3, LIAT1, LINC02716, LINC02875, LINC03040, LINC03042,
LTAP1, MAIP1, MCRIP1, MCUB, MEIOC, MIDEAS, MIGA1, MIMS1, MINDY3, MINDY4, MISO1, MOSMO, MRNIP, MTNAP1, MTRES1, MTRFR, MYRF-AS1, NALF1, NAXD, NCBP3, NIBAN1, NKAPD1, NOPCHAP1, ODAD1, ODAD2,
ODR4, PABIR1, PABIR3, PAK6-AS1, PALM2AKAP2, PCOTH, PEAK3, PEX39, PGGHG, PHAF1, PHETA2, PIMREG, POPDC1, POU2AF3, PRMT2IP, PRXL2A, PRXL2C, PSME3IP1, PVALEF, QNG1, QTGAL, RAB5IF, RADX, RAMAC, RBIS,
RETREG1, RETREG3, RIGI, RIMOC1, RIPOR2, RMC1, RNF32-DT, RPP38-DT, RRM2, RTRAF, RUSF1, SACK1A, SAMTOR, SELENOI, SGF29, SHFL, SHLD1, SHLD2, SIRAL1, SLF1, SLIRP-OT1, SLX9, SPMIP4, SPMIP5, SPMIP6,
STMP1, TAFA4, TAFA5, TASOR, TEKTL1, TENT5A, TENT5C, TENT5D, TEX55, TIMM29, TMEM266, TMEM267, TOGARAM1, TOP6BL, TRMO, TSLIG2, TSLIG3A, TSLIG3C, UTP25, UTP4, VCF1, VCF2, VPS26C, VPS35L, VPS50,
WASHC2A, WASHC2C, WASHC3, XTBD1, ZBED11, ZFTA, ZNF22-AS1, ZNG1B, ZNG1C, ZNG1E
